GOBP_RESPONSE_TO_ETHANOL
Homo sapiens, MSigDB 2026.2.Hs, GO biological process

response to ethanol

Exact source: GO:0045471

Members (125):
ABAT, ACTG2, ADCY7, ADCYAP1R1, ADH7, ALAD, ALAS1, APP, ATP5F1A, AVP, BAK1, BGLAP, BIRC2, CA3, CARTPT, CASP3, CASP8, CASP9, CAT, CBL, CCL7, CCND1, CD4, CDK1, CDO1,
CHRNB2, CLDN1, CLDN18, CLDN3, CLDN5, CNR2, CPT1A, CREB1, CRHBP, CSF3, CYBB, CYP7A1, DAGLA, DBH, DMAP1, DNMT3A, DRD2, DRD4, EEF2, ELK1, FAAH, FECH, FGF19, FGF2, FGFR2,
FOS, FOSB, G6PD, GABBR1, GAL, GATA3, GFAP, GLRA1, GLRA2, GOT2, GRIA1, GRIN1, GRIN2A, GRIN2B, GRIN3A, GRM5, GSTP1, HCRT, HMGCS2, HPGD, IL13, IL2, KCNC2, LEP, LHX8,
MSTN, MT-CO2, MT-ND4, MTCO2P12, MYD88, NAPEPLD, NPPC, NPY5R, NR0B2, OPRD1, OPRK1, OPRM1, OXCT1, PARP1, PENK, PNOC, POLB, PPARA, PRKAA1, PRKCA, PSMD14, PTH, RARA, RBP4, RGS2,
RGS4, RPL10A, RPL15, S100A8, S100B, SDF4, SLC10A1, SLC23A2, SLC2A4, SLC6A3, SOD1, SOD2, SPI1, SREBF1, STAT3, TACR1, TAT, TBXA2R, TBXAS1, TDO2, TGFB1, TH, TNF, TNFRSF11A, VCAM1
